Transcription factor: TBX2 (T-box transcription factor 2)
Species: Homo sapiens
Database: ChEA3, Enrichr query co-occurrence library
Content: the 300 genes that most often appear with the factor in gene lists submitted for enrichment analysis

Co-occurring genes (299):
PXDN, BHLHE40, DLEC1, EGR1, NCOA3, COL1A1, FOS, NR2F2, CCND1, TIMP3, IGFBP3, ETS1, TBX3, CDKN1A, JUN, DDR2, COL4A1, EPAS1, IGFBP5, GATA2, MYL9, HOOK2, GATD3, FOXC1, THBS1,
CAV1, ID3, TINAGL1, NR2F1, PDGFRB, GADD45B, TGFBI, TAGLN, IGFBP4, COL4A2, PDGFRA, CEBPD, CXCL12, COL6A2, CYP1B1, COL3A1, CCN2, DDIT4, IER3, COL1A2, HTRA1, DUSP6, KLF4, CCN1, AURKB,
TNS1, PRSS23, SMAD6, IGFBP7, MYC, CSRP1, MYLK, PXMP2, APOE, CXCR4, LOXL1, COL5A1, ACTA2, LOXL2, CRISPLD2, SPARC, GSN, BMP4, EDN1, ADAMTS1, FN1, COL18A1, OSER1, CAVIN1, ID2,
CD44, TGFBR2, ZFP36, MEF2C, ID1, LRIG1, MLF2, DCN, SGK1, FHL2, PTP4A3, COL6A1, NR4A1, EBF1, TIMP2, MCAM, DUSP4, HHAT, NID1, GATA3, NES, SOCS2, SMIM29, MMP2, TNC,
CEBPA, EDNRA, NRP1, PHLDA1, PLPP3, SOX2, SOX9, TGM2, HSPB1, EFNB2, SFRP1, RGS2, KLF2, TGFB2, CELSR1, HOXA5, WNT5A, FBLN5, SOX4, MEIS1, LGALS1, BAMBI, S100A4, DPYSL2, TFAP2A,
HMGA2, HIC1, MFAP4, AHNAK, LAMA4, EDNRB, SPRY4, GDF15, VIM, BGN, TPM1, ETV1, SERPINE1, HMOX1, TRIB1, SEMA3C, MRTFA, JAG1, SERPINB8, HEY1, CXCL10, GLI2, MAFB, FZD7, FBN1,
POSTN, PDGFA, LPAR1, S1PR3, SNAI2, AQP1, NOTCH3, PGF, CDH11, COL5A2, FOXF1, ATF3, CADM1, MGP, MRC2, COL6A3, FGFR1, AKAP12, HLX, PPARG, GHR, ZEB2, EGR2, TGFB3, IRX3,
RHOB, RUNX1, SMAD3, BCL2, SOCS3, ID4, ARL4C, SERPINE2, NFIA, MEST, ICAM1, ZMIZ1, LOX, EMP1, CSPG4, PRRX1, TGFBR3, COL12A1, TWIST1, NOTCH1, LTBP4, NPRL3, MAF, MECOM, MSX1,
FST, NGFR, JUNB, PLAT, NR4A2, TNS3, FLT1, PMEPA1, GATA6, RAB31, RAI14, ERBB3, MGLL, LUM, TXNIP, TM4SF1, TSC22D3, TBX4, ITGB5, ITM2C, EPHA3, CAVIN2, THBD, CEBPB, IGF2,
EFEMP1, HEY2, CCL2, TRIB2, NFIX, SLIT2, ALDH1A3, KIF26B, SPRY1, PRKCH, DUSP12, ZFHX3, FOSL1, FZD1, ZFP36L1, NDRG1, PLPPR3, LEF1, NFIB, EGR3, P4HA2, NFATC4, COL15A1, ANO1, ADM,
TGFB1I1, PITX1, FZD2, KRT18, THBS2, VEGFA, KLF9, MEIS2, GNG11, EGFR, NELL2, CFH, SEMA6A, GUCY1A1, ADGRA2, OLFML3, CRYAB, KDR, SLIT1, NID2, ENG, SERPINH1, ADGRG1, SOAT2, MXRA8,
LIMCH1, ZCCHC24, FBLN1, CD248, FOSL2, LAMB1, PLXND1, CALD1, PCDHB16, LHFPL6, DKK3, EPHA2, IRS1, FANCA, C1QTNF1, COLEC12, SULF1, SOX18, FGFR2, DPYSL3, SNAI1, SERPINF1, BMP7, GAS1
